Organism: Homo sapiens
Source: Enrichr library Jensen DISEASES
Set type: genes associated with a disease
Resource: http://diseases.jensenlab.org/

Genes (50):
- ADAM21 (ADAM metallopeptidase domain 21)
- ADAMTS10 (ADAM metallopeptidase with thrombospondin type 1 motif 10)
- ADAMTSL2 (ADAMTS like 2)
- B3GLCT (beta 3-glucosyltransferase)
- BMPR1B (bone morphogenetic protein receptor type 1B)
- BPNT2 (3'(2'), 5'-bisphosphate nucleotidase 2)
- CCNQ (cyclin Q)
- CENPL (centromere protein L)
- CHSY1 (chondroitin sulfate synthase 1)
- COL2A1 (collagen type II alpha 1 chain)
- COX16 (cytochrome c oxidase assembly factor COX16)
- DCAF5 (DDB1 and CUL4 associated factor 5)
- DNM3 (dynamin 3)
- EPHA7 (EPH receptor A7)
- EXD2 (exonuclease 3'-5' domain containing 2)
- EXOSC2 (exosome component 2)
- FARP2 (FERM, ARH/RhoGEF and pleckstrin domain protein 2)
- FERD3L (Fer3 like bHLH transcription factor)
- FGD1 (FYVE, RhoGEF and PH domain containing 1)
- FGFR3 (fibroblast growth factor receptor 3)
- GALNT16 (polypeptide N-acetylgalactosaminyltransferase 16)
- GDF5 (growth differentiation factor 5)
- GNAS (GNAS complex locus)
- HDAC4 (histone deacetylase 4)
- HOXD13 (homeobox D13)
- HSA-MIR-3120-3P
- HSD11B2 (hydroxysteroid 11-beta dehydrogenase 2)
- IHH (Indian hedgehog signaling molecule)
- KIAA0586 (KIAA0586)
- MBOAT1 (membrane bound glycerophospholipid O-acyltransferase 1)
- MFAP4 (microfibril associated protein 4)
- NOG (noggin)
- PAPLN (papilin, proteoglycan like sulfated glycoprotein)
- PDE3A (phosphodiesterase 3A)
- PDE4D (phosphodiesterase 4D)
- PLEKHD1 (pleckstrin homology and coiled-coil domain containing D1)
- PRKAR1A (protein kinase cAMP-dependent type I regulatory subunit alpha)
- PTH (parathyroid hormone)
- PTHLH (parathyroid hormone like hormone)
- ROR2 (ROR family WNT receptor 2)
- RSPO4 (R-spondin 4)
- SLURP1 (secreted LY6/PLAUR domain containing 1)
- SNX13 (sorting nexin 13)
- SRCAP (Snf2 related CREBBP activator protein)
- STK25 (serine/threonine kinase 25)
- STX16-NPEPL1 (STX16-NPEPL1 readthrough (NMD candidate))
- SUSD6 (sushi domain containing 6)
- TRPS1 (transcriptional repressor GATA binding 1)
- WDR35 (WD repeat domain 35)
- YY1AP1 (YY1 associated protein 1)

Gene set: Brachydactyly
